GO term: tubulin-tyrosine ligase activity
Species: Rattus norvegicus
Database: Gene Ontology annotations
Description: Catalysis of the reaction: ATP + detyrosinated alpha-tubulin + L-tyrosine = alpha-tubulin + ADP + phosphate.
Identifier: GO:0004835
Synonyms: tubulinyl-tyrosine ligase activity
Parent terms: is a acid-amino acid ligase activity; is a catalytic activity, acting on a protein
Aspect: molecular function
Evidence codes: IBA biological aspect of ancestor; IDA direct assay; IEA electronic annotation; ISO sequence orthology

Genes annotated directly (1):
- Ttl (tubulin tyrosine ligase): enables, IDA PMID:9108330; IEA; IBA; ISO

Shown not to apply (1):
- Ttll12 (tubulin tyrosine ligase like 12): enables, ISO
